Organism: Gallus gallus
Source: miEAA, KEGG mature

microRNAs (2):
gga-miR-124a-3p gga-miR-221-3p

microRNA set: ECM-receptor interaction
